Organism: Homo sapiens
Source: Enrichr library PheWeb 2019
Set type: genes mapped to variants associated with a trait
Resource: http://pheweb.sph.umich.edu/

Genes (33):
- GTSCR1 (Gilles de la Tourette syndrome chromosome region, candidate 1)
- AC107021.1
- FCHSD2 (FCH and double SH3 domains 2)
- SNTG1 (syntrophin gamma 1)
- LSAMP (limbic system associated membrane protein)
- GOLGA8B (golgin A8 family member B)
- CRYZ (crystallin zeta)
- TMEM132B (transmembrane protein 132B)
- FAM135B (family with sequence similarity 135 member B)
- AC008271.1
- BCAS4 (breast carcinoma amplified sequence 4)
- LHFPL4 (LHFPL tetraspan subfamily member 4)
- AGAP1 (ArfGAP with GTPase domain, ankyrin repeat and PH domain 1)
- SLC1A6 (solute carrier family 1 member 6)
- ZHX2 (zinc fingers and homeoboxes 2)
- LONRF2 (LON peptidase N-terminal domain and ring finger 2)
- ADGRB3 (adhesion G protein-coupled receptor B3)
- ARAP1 (ArfGAP with RhoGAP domain, ankyrin repeat and PH domain 1)
- TRPM2 (transient receptor potential cation channel subfamily M member 2)
- KLF5 (KLF transcription factor 5)
- PDE2A (phosphodiesterase 2A)
- RP11-94B19.4
- GOLGA8A (golgin A8 family member A)
- AFF3 (ALF transcription elongation factor 3)
- TRIML1 (tripartite motif family like 1)
- AL050303.1
- RREB1 (ras responsive element binding protein 1)
- MGAT5B (alpha-1,6-mannosylglycoprotein 6-beta-N-acetylglucosaminyltransferase B)
- THADA (THADA armadillo repeat containing)
- TPO (thyroid peroxidase)
- ZNF33B (zinc finger protein 33B)
- GCFC2 (GC-rich sequence DNA-binding factor 2)
- SELENOP (selenoprotein P)

Set: Disorders of refraction and accommodation; blindness and low vision
